Organism: Canis lupus familiaris
Source: Gene Ontology annotations
Aspect: biological process
Evidence codes: IEA electronic annotation

Genes annotated directly (1):
- PKD2 (polycystin 2, transient receptor potential cation channel): involved in, IEA

GO term: detection of nodal flow
The series of events by which an endogenous stimulus is received by a cilium on a cell and converted to a molecular signal contributing to left/right asymmetry.
Identifier: GO:0003127
Parent terms: is a cellular response to endogenous stimulus; part of determination of left/right symmetry
